# androgenic alopecia

Organism: Danio rerio
Source: Alliance of Genome Resources disease annotations
Evidence codes: IEA electronic annotation

An alopecia that is characterized by M-shaped hair line recession and thinning of hair at the crown of the head in males.

Associated genes (1):
- ar (androgen receptor): implicated via orthology, IEA based on AR (Hsa)

Identifier: DOID:0050801
Synonyms: alopecia androgenetica, male pattern baldness; androgenetic alopecia
Parent terms: is a alopecia
